Organism: Danio rerio
Source: Gene Ontology annotations
Aspect: molecular function
Evidence codes: IBA biological aspect of ancestor

Genes annotated directly (1):
- slc35b4 (solute carrier family 35 member B4): enables, IBA

GO term: UDP-xylose transmembrane transporter activity
Enables the transfer of UDP-xylose from one side of a membrane to the other. UDP-xylose is a substance composed of xylose in glycosidic linkage with uridine diphosphate.
Identifier: GO:0005464
Parent terms: is a pyrimidine nucleotide-sugar transmembrane transporter activity
